# syndromic X-linked intellectual disability

Organism: Drosophila melanogaster
Source: Alliance of Genome Resources disease annotations
Evidence codes: IEA electronic annotation

A syndromic intellectual disability characterized by an X-linked inheritance pattern.

Associated genes (8):
- al (aristaless): implicated via orthology, IEA based on Arx (Mmu)
- ATP6AP2 (ATPase H+ transporting accessory protein 2): implicated, CEA (P{GD2871}unspecified) PMID:26376863; CEA (P{KK107676}unspecified) PMID:26376863
- CASK (CASK): implicated, CEA (Df(3R)caki<X-313>|CASK<β-null>) PMID:37805506; CEA (CASK<β-null>) PMID:33164597; CEA (CASK<β-null>) PMID:37805506
- CG6066 (uncharacterized protein): implicated via orthology, IEA based on NKAP (Hsa)
- hbn (homeobrain): implicated via orthology, IEA based on Arx (Mmu)
- HUWE1 (HECT, UBA and WWE domain containing E3 ubiquitin protein ligase 1): implicated via orthology, IEA based on eel-1 (Cel)
- Rab39 (Rab39): implicated via orthology, IEA based on Rab39b (Mmu)
- Taf1 (TBP-associated factor 1): implicated via orthology, IEA based on TAF1 (Hsa)

Further genes annotated to more specific terms (46):
- Prps (Phosphoribosyl pyrophosphate synthetase)
- cnk (connector enhancer of ksr)
- alka (alkaliphile)
- CG13001 (uncharacterized protein)
- app (approximated)
- scu (scully)
- RpL10 (Ribosomal protein L10)
- siz (schizo)
- nonA (no on or off transient A)
- CG12259 (uncharacterized protein)
- GluClalpha (Glutamate-gated chloride channel subunit alpha)
- Sms (Spermine synthase)
- bel (belle)
- CG2246 (uncharacterized protein)
- eIF2γ
- GluRIA (Glutamate receptor IA)
- msl-3 (male-specific lethal 3)
- Kdm5 (Lysine demethylase 5)
- Upf3 (Upf3)
- ClC-c (Chloride channel-c)
- AP-1sigma (Adaptor Protein complex 1, sigma subunit)
- Nhe3 (Na[+]/H[+] hydrogen exchanger 3)
- XNP (XNP)
- dco (discs overgrown)
- glo (glorund)
- HisCl1 (Histamine-gated chloride channel subunit 1)
- tho2 (tho2)
- lilli (lilliputian)
- Hs6st (Heparan sulfate 6-O-sulfotransferase)
- nonA-l (nonA-like)
- kto (kohtalo)
- Cul4 (Cullin 4)
- Tap42 (Two A-associated protein of 42kDa)
- CG32075 (uncharacterized protein)
- ort (ora transientless)
- GluRIB (Glutamate receptor IB)
- SA1 (Stromalin 1)
- PQBP1 (Poly-glutamine tract binding protein 1)
- Ptx1 (Ptx1)
- CG6927 (uncharacterized protein)
- Ubc6 (Ubiquitin conjugating enzyme 6)
- Graf (GTPase regulator associated with FAK)
- SA2 (Stromalin 2)
- pHCl-1 (pH-sensitive chloride channel 1)
- faf (fat facets)
- PolA1 (DNA polymerase alpha subunit 1)

Identifier: DOID:0060309
Synonyms: syndromic X-linked mental retardation
Parent terms: is a syndromic intellectual disability; is a X-Linked Intellectual Developmental Disorders
Child terms with annotated genes: Arts syndrome (3); Armfield syndrome (1); Renpenning syndrome (1); syndromic X-linked intellectual disability 5 (1); MEHMO syndrome (1); syndromic X-linked intellectual disability Snyder type (1); syndromic X-linked intellectual disability Hedera type (3); syndromic X-linked intellectual disability Najm type (3); syndromic X-linked intellectual disability Claes-Jensen type (1); syndromic X-linked intellectual disability type 10 (1); syndromic X-linked intellectual disability Turner type (1); Wilson-Turner syndrome (1); Wieacker-Wolff syndrome (1); corpus callosum agenesis-intellectual disability-coloboma-micrognathia syndrome (1); syndromic X-linked intellectual disability 34 (2); syndromic X-linked intellectual disability Nascimento type (1); syndromic X-linked intellectual disability 14 (1); syndromic X-linked intellectual disability Cabezas type (1); syndromic X-linked intellectual disability 94 (2); syndromic X-linked intellectual disability Raymond type (1); Christianson syndrome (1); female-restricted Wieacker-Wolff syndrome (1); syndromic X-linked intellectual disability Pilorge type (6); syndromic X-linked intellectual developmental disorder Bain type (1); X-linked neurodevelopmental disorder with poor or absent speech and behavioral abnormalities (1); syndromic X-linked intellectual developmental disorder, Snijders Blok type (1); syndromic X-linked mental retardation 35 (1); syndromic X-linked mental retardation Hough type (1); Billuart-type X-linked syndromic intellectual developmental disorder (1); X-linked intellectual disability-hypotonic facies syndrome-1 (1); X-linked intellectual developmental disorder 109 (1); syndromic X-linked intellectual disorder Lujan-Fryns-type (1); Basilicata-Akhtar syndrome (1); Van Esch-O'Driscoll syndrome (1); Paganini-Miozzo syndrome (1); X-linked intellectual developmental disorder 108 (1); Mullegama-Klein-Martinez syndrome (2); female-restricted syndromic X-linked intellectual disability 99 (1); X-linked intellectual disability-short stature-overweight syndrome (1); Raynaud-Claes syndrome (1); Partington syndrome (2)
